# PMC5364060-NIHMS808256-supplement-supp table1.xlsx-LG1 Pathways Down - Genes-PI3K AKT MTOR Signaling

Organism: Homo sapiens
Source: Enrichr library Rummagene signatures
Set type: gene sets mined from supplementary tables of open-access papers
Resource: https://rummagene.com/

Labelled down (42):
DUSP3, ARF1, NFKBIB, NCK1, PPP1CA, CDK4, FGF6, MAPK1, RIT1, GSK3B, TRIB3, PLCB1, CDK2, PLA2G12A, TRAF2, CAMK4, CDKN1B, CFL1, PITX2, AKT1, RALB, CDKN1A, GRB2, PAK4, MYD88,
CLTC, CXCR4, RPS6KA1, RAF1, SQSTM1, STAT2, RPS6KA3, PPP2R1B, AP2M1, RIPK1, MAP2K6, E2F1, CAB39L, MKNK1, PRKAR2A, TNFRSF1A, SFN

Study: PMC5364060
